TG(24:0/20:4(8Z,11Z,14Z,17Z)/20:4(5Z,8Z,11Z,14Z))
Homo sapiens, Harmonizome dataset HMDB Metabolites of Enzymes

Link: http://www.hmdb.ca/metabolites/HMDB47618
Set type: metabolite
Association: protein-metabolite associations by manual literature curation
Measurement: association by literature curation

Genes (34):
CES1, CETP, PNLIPRP1, PNLIP, DGAT1, PLB1, APOC3, APOE, MGLL, LIPF, PNPLA4, MOGAT3, APOA5, APOA4, LIPE, LPL, PNLIPRP2, CPT2, CPT1B, P4HB, MOGAT2, CD36, CEL, LIPA, SLC27A1,
MOGAT1, LIPC, APOB, PNPLA3, CPT1A, MTTP, APOA1, DGAT2, LIPG
